# peptide binding

Organism: Drosophila melanogaster
Source: Gene Ontology annotations
Aspect: molecular function
Evidence codes: IBA biological aspect of ancestor; IPI physical interaction

Binding to a peptide, an organic compound comprising two or more amino acids linked by peptide bonds.

Genes annotated directly (4):
- AstC-R1 (Allatostatin C receptor 1): enables, IBA
- AstC-R2 (Allatostatin C receptor 2): enables, IBA
- mth (methuselah): enables, IPI with sun PMID:15133470
- Rh7 (Rhodopsin 7): enables, IBA

Further genes annotated to more specific terms (4):
APP-BP1, AstA-R1, CG3662, NPFR

Identifier: GO:0042277
Parent terms: is a binding
Child terms with annotated genes: amyloid-beta binding (2); neuropeptide binding (2)
